# PD232688

Organism: Homo sapiens
Source: Probes & Drugs

Targets (6):
- CYP2C19 (cytochrome P450 family 2 subfamily C member 19): biochemical pActivity 6.1
- CYP2C9 (cytochrome P450 family 2 subfamily C member 9): biochemical pActivity 5.8
- CYP2D6 (cytochrome P450 family 2 subfamily D member 6 (gene/pseudogene)): biochemical pActivity 5.35
- NPSR1 (neuropeptide S receptor 1): biochemical pActivity 4.9
- PTPN11 (protein tyrosine phosphatase non-receptor type 11): biochemical pActivity 5.9
- RORC (RAR related orphan receptor C): biochemical pActivity 4.95
